# CALM1

Organism: Homo sapiens
Source: Harmonizome dataset Guide to Pharmacology Protein Ligands of Receptors
Set type: ligand (protein)
Association: receptor-ligand (protein) associations by expert curation
Measurement: association by literature curation

calmodulin 1 (phosphorylase kinase, delta). This gene encodes a member of the EF-hand calcium-binding protein family. It is one of three genes which encode an identical calcium binding protein which is one of the four subunits of phosphorylase kinase. Two pseudogenes have been identified on chromosome 7 and X. Multiple transcript variants encoding different isoforms have been found for this gene.[provided by RefSeq, Oct 2009] (NCBI Entrez Gene Database, 801)

Genes (7):
CNGA2, KCNH1, MYLK, MYLK2, PDE1A, PDE1B, PDE1C

Link: http://www.guidetopharmacology.org/GRAC/LigandDisplayForward?ligandId=801
